Gene list: Diaphragmatic hernia exomphalos corpus callosum agenesis
Species: Homo sapiens
Database: Enrichr library Rare Diseases AutoRIF Gene Lists
Set type: genes associated with a disease
Resource: https://amp.pharm.mssm.edu/geneshot/

Genes (16):
APOE, CA3, COL11A1, COL18A1, COL2A1, COL9A1, GATA4, HP, LRP2, MSC, PIKFYVE, POLE, RAB32, RPE, SIRT3, STC1
